# protein activity: delayed

Organism: Saccharomyces cerevisiae S288C
Source: Saccharomyces Genome Database phenotype annotations

The enzymatic or other activity of a protein.

Genes whose perturbation gives this phenotype (2):
- GAL3 (transcriptional regulator GAL3): unspecified, classical genetics, delayed induction of alpha-galactosidease in response to galactose PMID:3013721; unspecified, classical genetics, delayed induction of galactokinase in response to galactose PMID:3013721
- NAP1 (histone chaperone NAP1): null, classical genetics PMID:7622567
